PC(20:1(11Z)/20:1(11Z))
Homo sapiens, Harmonizome dataset HMDB Metabolites of Enzymes

Link: http://www.hmdb.ca/metabolites/HMDB08308
Set type: metabolite
Association: protein-metabolite associations by manual literature curation
Measurement: association by literature curation

Genes (77):
MOGAT2, ATP11A, PLA2G4B, ATP8B4, LRAT, PLD3, PEBP1, ATP10D, PLA2G10, SCGB1A1, PITPNM2, PLSCR5, PLA2G2F, ATP8A2, PLA2G4A, CLC, ATP8B1, PITPNM3, PCYT1A, PCTP, ABCB4, PLSCR1, PLA2G2E, ATP10A, PNPLA6,
ATP11B, PLA2G4D, ATP10B, PLA2G6, LYPLA1, PITPNB, PLCD3, PLA2G4C, PLA2G3, PLTP, CHKA, BDH1, PLSCR2, SGMS1, PLA2G15, PLSCR4, LPCAT3, PLA2G2A, PLD1, CEPT1, ATP11C, PLD4, PITPNM1, LPCAT1, ATP8B3,
LPCAT2, PLA2G5, PEMT, PEBP4, LCAT, SGMS2, PTDSS1, PLSCR3, CHPT1, PITPNA, ARFGAP1, APOA5, PLD2, PLA2G12B, PLA2G2C, PLA2G1B, ATP8A1, ATP9A, LYPLA2, PLA2G4F, PLD6, PLA2G4E, ATP8B2, PLA2G12A, PLA2G2D,
PLB1, PCYT1B
